Organism: Homo sapiens
Source: Enrichr library Rummagene signatures
Set type: gene sets mined from supplementary tables of open-access papers
Resource: https://rummagene.com/

Labelled up (44):
GPS1, ALDOA, FCGR2B, FCGR2C, CCR1, EDEM2, PDCD10, MRO, FCGR3B, CSTA, SNX6, ZNRD2, SLC35E1, NPAS2, CAP1, DUSP16, AQP9, ROMO1, LPAR5, VSIG4, FCGR3A, CD163, MSR1, ATG13, KHNYN,
TIMM8B, RAB5IF, ERBB2, SENP2, OSBPL2, CSTF1, CAPG, TLE3, SELENOT, ZNHIT2, RCC1L, PHC3, DOK5, ADORA3, ZMPSTE24, MRPL52, CHI3L1, SLC9A7, FCGR2A

Set: PMC2810306-1471-2164-10-613-S2.XLS-Up In Late stage-Gene Symbol
Study: PMC2810306
